# bilirubin transport

Organism: Mus musculus
Source: Gene Ontology annotations
Aspect: biological process
Evidence codes: IDA direct assay; IEA electronic annotation; IMP mutant phenotype; ISO sequence orthology

The directed movement of bilirubin into, out of or within a cell, or between cells, by means of some agent such as a transporter or pore.

Genes annotated directly (4):
- Alb (albumin): involved in, IDA PMID:26541892
- Abcc1 (ATP-binding cassette, sub-family C member 1): acts upstream of or within, IMP (occurs in embryonic fibroblast) PMID:16458308 | involved in, IMP PMID:16458308
- Slco1b2 (solute carrier organic anion transporter family, member 1b2): acts upstream of or within, IMP (occurs in liver) PMID:18413659 | involved in, ISO PMID:19419973
- Abcc2 (ATP-binding cassette, sub-family C member 2): acts upstream of or within, IMP (occurs in bile) PMID:16421286 | involved in, ISO; IEA

Identifier: GO:0015723
Parent terms: is a dicarboxylic acid transport; is a nitrogen compound transport
